GO term: stem cell population maintenance
Species: Macaca mulatta
Database: Gene Ontology annotations
Description: The process by which an organism or tissue maintains a population of stem cells of a single type. This can be achieved by a number of mechanisms: stem cell asymmetric division maintains stem cell numbers; stem cell symmetric division increases them; maintenance of a stem cell niche maintains the conditions for commitment to the stem cell fate for some types of stem cell; stem cells may arise de novo from other cell types.
Identifier: GO:0019827
Parent terms: is a multicellular organismal process; is a maintenance of cell number
Child terms with annotated genes: germ-line stem cell population maintenance (3); somatic stem cell population maintenance (5); neuronal stem cell population maintenance (9)
Aspect: biological process
Evidence codes: IBA biological aspect of ancestor; IEA electronic annotation

Genes annotated directly (3):
- A0A5F8AA05: involved in, IBA
- BSX (brain specific homeobox): involved in, IBA
- NANOG (Nanog homeobox): involved in, IBA

Genes annotated directly: involved in, IEA (16):
ASCL2, CDC73, CTR9, FZD7, GNL3, KLF4, LEO1, METTL14, PADI4, PAF1, PHF19, RTF1, SETD6, TCF15, TUT4, ZIC3

Further genes annotated to more specific terms (15):
JAG1, SOX9, NANOS2, NOTCH1, SIX2, HES5, NOG, DLL1, REST, MMP24, PIWIL2, CDH2, HES1, ZFP36L2, PROX1
